Organism: Homo sapiens
Source: ChEA3 tissue library, cervix
Content: genes co-expressed with the factor in samples of this tissue

Co-expressed genes (300):
ZNF142, AC004893.10, NEURL1, RP11-188C12.2, TNPO2, PPRC1, RP11-359B20.1, LA16C-431H6.6, SRF, SCUBE3, RP11-19G24.1, KMT2D, ZNF335, RP11-603J24.7, U51561.1, ZNF707, WNK1, BRD1, PHF12, PHYKPL, RP5-916O11.3, PRSS48, ATXN7L1, CHADL, C15orf62,
CDAN1, USP36, MTSS2, RP11-829H16.5, RUSC2, RP11-74D7.1, HNRNPMP1, KRT86, AL365181.1, RP11-274J7.3, OFD1P17, CTD-2228K2.2, PRDX3P2, RP11-166O4.4, ZNF16, CYP4A22, RBMX2P3, NANOGP5, HMGB1P23, ZNF687, RP11-411G7.2, SPDYE16, MTCYBP3, USP42, NOP9,
RP11-393I2.2, BRD2, ANGPTL8, SEC16A, RP11-330C7.3, RBM14, POGZ, SRRM2, H2AZP4, RP4-800M22.2, NUTM2G, DNAH11, TRAPPC14, SHMT1P1, SH3PXD2A, CSRNP2, SLC12A4, NUTM2F, BCAN, SH3GL1P1, SH3GL1P2, RCC2P6, NUP214, TJAP1, PPP1R10,
HNRNPA1P49, COL27A1, IGHMBP2, RP11-216N14.7, RP11-831F12.3, TRIM11, RP11-162A12.3, EHMT1, ANKRD39, NLE1, RP11-1060J15.3, KLHL29, ZNF236, KANSL1, SESN2, MRTFA, CTD-2083E4.5, POLR1A, TPPP, MAP4, CEP295NL, PIK3C2B, LRP5L, RAI1, RP1-145M24.1,
RP4-814D15.1, MED22, CTD-2017C7.3, TCP11L1, RP11-247I13.6, RP11-589M4.4, PPIAP30, AC010240.2, LRRC4, TIGD1, ZBTB48, TTLL4, EP300, SNAP47, DPF2, NOD1, RCE1, CTD-2012J19.1, GPD1, SH3BP5L, RNF113B, SRCAP, STK33, ENPP7, FOSL1P1,
KRABD3, ACTR3B, SLC9A5, RP11-12J10.3, PRRC2B, SPTLC3, CTD-2146O16.1, LRRC41, CELSR3, AKR1B15, TMCO6, TEX38, NPHP4, ZNF646, VSIG8, INPP5E, TMPRSS6, ZNF767P, RP11-556O9.3, ERVFRD-1, MAU2, ZNF415P1, RP11-101O6.2, HDAC1P2, RP11-8L18.2,
TRAF2, KATNAL2, RCVRN, EIF4BP5, NUTM1, MTF1, AMBRA1, FCF1P7, RP11-214K3.5, GPR20, RP5-967N21.7, NCOA6, BRPF1, RP11-629O1.3, DHX33, SF3A3P1, UBE2CP1, RPL7P57, TCF20, KCTD9P5, RP11-438J1.1, SSC4D, HIGD1AP16, NECAB3, ACIN1,
RP13-225O21.5, BTF3L4P1, ZNF740, USP20, AC023271.1, SPDYE2, ABT1P1, B4GALT7, RP11-328C8.2, RAB5CP1, PRMT7, URGCP, CRTC3, OR5BH1P, RANBP3, HOXC8, OGG1, POLR3H, AKT2, MINDY4, RP11-174O3.3, CLN6, OR2W6P, COQ10BP2, RP11-170N16.2,
ZNF276, TICRR, POLL, MED1, RP11-241J12.1, UBAP2, TAOK2, CCDC97, CNOT3, HSD17B1, DUSP8, RPTOR, CBX3P5, ARHGEF17, CSTPP1, SPDYE3, NANOGP4, YPEL5P2, CPSF4, GLI2, MAP2K4P1, AC005363.9, TMC2, VAC14, AC000078.5,
CHIAP2, SEC14L1P1, HSPA8P14, UNC80, EDDM3CP, ZNF324B, SMG9, RPL7P14, AC007256.5, LEMD2, DHX30, PIP5K1A, VDAC1P11, MZT1P1, MTCL2, DIDO1, PLET1, ZC3H11D, PRH2, AC114812.9, ZSCAN31, DRG2, RP11-715F3.1, FP325331.1, DCAF13P2,
RPL12P44, GNB1L, TPM3P1, B3GAT1, FAM186B, RP11-82O19.2, GEMIN4, TAMM41, SORCS1, LRRC38, POLG, RP11-95I19.2, ALG3P1, OSBPL5, CTB-2L9.1, CAV3, RP11-764I5.1, BANF1P1, AADACL3, SZT2, PRDX2P3, ACSF3, TSSK4, KIF25, AC002400.1,
MTG2, TRAPPC9, AGAP3, MBD1, SLC9A8, RP1-179P9.3, GOSR2, CFAP69, NLRP6, SUGP1, RP11-9M16.3, RPS2P41, DAGLA, RP4-809F4.1, RP11-504G3.4, DHX37, RP11-57B24.2, AL121578.7, KLC1, RPS3P2, RP11-125F14.2, RPL7AP34, RP13-279N23.2, PATE4, MORF4L1P1

Transcription factor: ZNF746 (zinc finger protein 746)
